Gene list: oocyte axis specification (GO:0007309)
Species: Drosophila melanogaster
Database: FlyEnrichr library GO Biological Process GeneRIF Predicted zscore
Set type: genes predicted for the term from their co-expression with genes already linked to it

Genes (49):
- Acf (ATP-dependent chromatin assembly factor large subunit)
- ADD1 (ADD domain-containing protein 1)
- asp (abnormal spindle)
- Brca2 (BRCA2, DNA repair associated)
- Cenp-C (Centromeric protein-C)
- Chd1 (Chromodomain-helicase-DNA-binding protein 1)
- chif (chiffon)
- chm (chameau)
- disp (dispatched)
- drosha (drosha)
- E(bx) (Enhancer of bithorax)
- east (enhanced adult sensory threshold)
- elg1 (enhanced level of genomic instability 1)
- enok (enoki mushroom)
- Etl1 (Etl1)
- fs(1)h (female sterile (1) homeotic)
- Fs(2)Ket (Female sterile (2) Ketel)
- Girdin (girdin)
- Gug (Grunge)
- hang (hangover)
- hop (hopscotch)
- Ino80 (INO80 complex subunit)
- kis (kismet)
- lola (longitudinals lacking)
- mbt (mushroom bodies tiny)
- Mi-2 (Mi-2)
- msl-1 (male-specific lethal 1)
- Mgtor (Megator)
- mus101 (mutagen-sensitive 101)
- nej (nejire)
- nito (spenito)
- Nup153 (Nucleoporin 153kD)
- Nup358 (Nucleoporin 358kD)
- osa (osa)
- PDZ-GEF (PDZ domain-containing guanine nucleotide exchange factor)
- Polr2A (RNA polymerase II subunit A)
- polybromo (polybromo)
- psq (pipsqueak)
- Ptp69D (Protein tyrosine phosphatase 69D)
- raptor (raptor)
- rictor (rapamycin-insensitive companion of Tor)
- rno (rhinoceros)
- Set8 (SET domain containing 8)
- Sfmbt (Scm-related gene containing four mbt domains)
- skd (skuld)
- sl (small wing)
- SoYb (Sister of Yb)
- Tlk (Tousled-like kinase)
- Top2 (Topoisomerase 2)
